Organism: Homo sapiens
Source: Harmonizome dataset GeneRIF Biological Term Annotations
Set type: biological term
Association: gene-biological term associations from literature-supported statements describing functions of genes
Measurement: association by literature curation

Genes (76):
- BRAF (B-Raf proto-oncogene, serine/threonine kinase)
- BRCA1 (BRCA1 DNA repair associated)
- CASP3 (caspase 3)
- CASP9 (caspase 9)
- CDKN1A (cyclin dependent kinase inhibitor 1A)
- CDKN2A (cyclin dependent kinase inhibitor 2A)
- CXCL12 (C-X-C motif chemokine ligand 12)
- DUSP1 (dual specificity phosphatase 1)
- DUSP2 (dual specificity phosphatase 2)
- DUSP4 (dual specificity phosphatase 4)
- DUSP5 (dual specificity phosphatase 5)
- DUSP6 (dual specificity phosphatase 6)
- EGF (epidermal growth factor)
- EGFR (epidermal growth factor receptor)
- ELK1 (ETS transcription factor ELK1)
- ESR1 (estrogen receptor 1)
- ETS1 (ETS proto-oncogene 1, transcription factor)
- F2RL1 (F2R like trypsin receptor 1)
- FRS3 (fibroblast growth factor receptor substrate 3)
- GHRL (ghrelin and obestatin prepropeptide)
- HGF (hepatocyte growth factor)
- HTR3A (5-hydroxytryptamine receptor 3A)
- IL17A (interleukin 17A)
- IL2 (interleukin 2)
- IL4 (interleukin 4)
- IL6ST (interleukin 6 cytokine family signal transducer)
- IQGAP1 (IQ motif containing GTPase activating protein 1)
- ITPR1 (inositol 1,4,5-trisphosphate receptor type 1)
- JAK2 (Janus kinase 2)
- KRAS (KRas proto-oncogene, GTPase)
- LAMTOR3 (late endosomal/lysosomal adaptor, MAPK and MTOR activator 3)
- LPAR1 (lysophosphatidic acid receptor 1)
- MAP2K1 (mitogen-activated protein kinase kinase 1)
- MAP2K2 (mitogen-activated protein kinase kinase 2)
- MAP3K8 (mitogen-activated protein kinase kinase kinase 8)
- MAPK1 (mitogen-activated protein kinase 1)
- MAPK12 (mitogen-activated protein kinase 12)
- MAPK14 (mitogen-activated protein kinase 14)
- MAPK3 (mitogen-activated protein kinase 3)
- MAPK7 (mitogen-activated protein kinase 7)
- MAPK8 (mitogen-activated protein kinase 8)
- MET (MET proto-oncogene, receptor tyrosine kinase)
- MIR101-2 (microRNA 101-2)
- MIR196A2 (microRNA 196a-2)
- MIR199A1 (microRNA 199a-1)
- MIR214 (microRNA 214)
- MYC (MYC proto-oncogene, bHLH transcription factor)
- NCOR2 (nuclear receptor corepressor 2)
- NFKB1 (nuclear factor kappa B subunit 1)
- NOX5 (NADPH oxidase 5)
- NR4A2 (nuclear receptor subfamily 4 group A member 2)
- P2RX1 (purinergic receptor P2X 1)
- PBK (PDZ binding kinase)
- PEA15 (proliferation and apoptosis adaptor protein 15)
- PIN1 (peptidylprolyl cis/trans isomerase, NIMA-interacting 1)
- PLCG2 (phospholipase C gamma 2)
- PPFIBP2 (PPFIB scaffold protein 2)
- PTGS2 (prostaglandin-endoperoxide synthase 2)
- PTPRA (protein tyrosine phosphatase receptor type A)
- RAB17 (RAB17, member RAS oncogene family)
- SMTNL2 (smoothelin like 2)
- SORBS3 (sorbin and SH3 domain containing 3)
- SPHK1 (sphingosine kinase 1)
- STAMBP (STAM binding protein)
- TGFB1 (transforming growth factor beta 1)
- TIMP1 (TIMP metallopeptidase inhibitor 1)
- TNF (tumor necrosis factor)
- TNFSF10 (TNF superfamily member 10)
- TNIP1 (TNFAIP3 interacting protein 1)
- TP53 (tumor protein p53)
- TP63 (tumor protein p63)
- TPPP (tubulin polymerization promoting protein)
- TRAPPC4 (trafficking protein particle complex subunit 4)
- USP8 (ubiquitin specific peptidase 8)
- VAV1 (vav guanine nucleotide exchange factor 1)
- ZC3HC1 (zinc finger C3HC-type containing 1)

Gene set: erk2
